Organism: Homo sapiens
Source: Rat Genome Database disease ontology annotations
Evidence codes: IAGP association of genotype and phenotype

Genes annotated directly (1):
- PCNA (proliferating cell nuclear antigen): IAGP from OMIM; IAGP from ClinVar PMID:25741868

Disease: ataxia-telangiectasia-like disorder 2
An autosomal recessive cerebellar ataxia that is characterized by developmental delay, ataxia, and sensorineural hearing loss and that has material basis in homozygous mutation in the PCNA gene on chromosome 20p12.
Identifier: DOID:0081385
Synonyms: ATLD2; PCNA-related condition; PCNA-related progressive neurodegenerative photosensitivity syndrome
Parent terms: is a Ataxia Telangiectasia Like Disorder
